GO term: dopamine metabolic process
Species: Drosophila melanogaster
Database: Gene Ontology annotations
Description: The chemical reactions and pathways involving dopamine, a catecholamine neurotransmitter and a metabolic precursor of noradrenaline and adrenaline.
Identifier: GO:0042417
Synonyms: dopamine metabolism
Parent terms: is a catecholamine metabolic process
Child terms with annotated genes: dopamine biosynthetic process (5); dopamine catabolic process (2)
Aspect: biological process
Evidence codes: IEA electronic annotation; IMP mutant phenotype

Genes annotated directly (6):
- DJ-1alpha (DJ-1alpha): involved in, IMP PMID:19723328
- Manf (Mesencephalic astrocyte-derived neurotrophic factor): involved in, IMP PMID:24019940
- ple (pale): involved in, IMP PMID:21187381
- PPO1 (Prophenoloxidase 1): involved in, IEA
- PPO2 (Prophenoloxidase 2): involved in, IEA
- PPO3 (Prophenoloxidase 3): involved in, IEA

Further genes annotated to more specific terms (6):
Ddc e Hn speck t Trhn
